GO term: epithelial cell-cell adhesion
Species: Danio rerio
Database: Gene Ontology annotations
Description: The attachment of an epithelial cell to another epithelial cell via adhesion molecules.
Identifier: GO:0090136
Parent terms: is a cell-cell adhesion
Child terms with annotated genes: endothelial cell-cell adhesion (2)
Aspect: biological process
Evidence codes: IBA biological aspect of ancestor; IMP mutant phenotype; ISS sequence or structural similarity

Genes annotated directly (5):
- cldn7b (claudin 7b): acts upstream of or within, IMP PMID:28834538
- plekha7a (pleckstrin homology domain containing A7a): involved in, ISS
- popdc1 (popeye domain cAMP effector 1): involved in, ISS; IBA
- popdc2 (popeye domain cAMP effector 2): involved in, IBA
- svep1 (sushi, von Willebrand factor type A, EGF and pentraxin domain containing 1): acts upstream of or within, IMP PMID:27892606

Further genes annotated to more specific terms (2):
- adgrl2a (adhesion G protein-coupled receptor L2a)
- tie1 (tyrosine kinase with immunoglobulin-like and EGF-like domains 1)
